Gene set: GOBP_REGULATION_OF_PROTEIN_KINASE_C_SIGNALING
Species: Mus musculus
Database: MSigDB 2026.2.Mm, GO biological process
Description: regulation of protein kinase C signaling
Exact source: GO:0090036

Members (5):
Akap12, Cd40, Dgkq, Egfr, Hspb1
